Organism: Rattus norvegicus
Source: Rat Genome Database disease ontology annotations
Evidence codes: ISO sequence orthology

Genes annotated directly (1):
- Bscl2 (BSCL2 lipid droplet biogenesis associated, seipin): ISO from OMIM

Disease: autosomal dominant distal hereditary motor neuronopathy 13
An autosomal dominant distal hereditary motor neuronopathy that is characterized by distal muscle weakness and atrophy affecting both the upper and lower limbs, resulting in difficulty walking and poor fine hand motor skills and that has material basis in heterozygous mutation in the BSCL2 gene on chromosome 11q12.
Identifier: DOID:0081401
Synonyms: DHMN5C; DHMN VC; distal hereditary motor neuronopathy, Harding type VC; Distal Hereditary Motor Neuronopathy Type 5C; distal hereditary motor neuronopathy type VC; distal hereditary motor neuropathy, Harding type VC
Parent terms: is a autosomal dominant distal hereditary motor neuronopathy
